Organism: Xenopus laevis
Source: Alliance of Genome Resources disease annotations
Evidence codes: IEA electronic annotation

Associated genes (2):
- notch3.L (notch 3 L homeolog): implicated via orthology, IEA based on NOTCH3 (Hsa)
- notch3.S (notch 3 S homeolog): implicated via orthology, IEA based on NOTCH3 (Hsa)

Disease: infantile myofibromatosis 2
An infantile myofibromatosis that has material basis in heterozygous mutation in the NOTCH3 gene on chromosome 19p13.
Identifier: DOID:0070667
Synonyms: IMF2
Parent terms: is a autosomal dominant disease; is a infantile myofibromatosis
